Organism: Homo sapiens
Source: Harmonizome dataset GO Biological Process Annotations 2015
Set type: biological process

Genes (122):
- GYS2 (glycogen synthase 2)
- MDH1 (malate dehydrogenase 1)
- GPD1 (glycerol-3-phosphate dehydrogenase 1)
- G6PC1 (glucose-6-phosphatase catalytic subunit 1)
- B3GNT8 (UDP-GlcNAc:betaGal beta-1,3-N-acetylglucosaminyltransferase 8)
- PCK1 (phosphoenolpyruvate carboxykinase 1)
- RGN (regucalcin)
- ALDOA (aldolase, fructose-bisphosphate A)
- ATF4 (activating transcription factor 4)
- SDS (serine dehydratase)
- SLC25A1 (solute carrier family 25 member 1)
- RBP4 (retinol binding protein 4)
- CHST11 (carbohydrate sulfotransferase 11)
- CHST14 (carbohydrate sulfotransferase 14)
- GYS1 (glycogen synthase 1)
- CHST8 (carbohydrate sulfotransferase 8)
- TPI1 (triosephosphate isomerase 1)
- IMPA2 (inositol monophosphatase 2)
- G6PD (glucose-6-phosphate dehydrogenase)
- GFPT1 (glutamine--fructose-6-phosphate transaminase 1)
- ENO2 (enolase 2)
- TALDO1 (transaldolase 1)
- PRKACG (protein kinase cAMP-activated catalytic subunit gamma)
- PGD (phosphogluconate dehydrogenase)
- ENO1 (enolase 1)
- PPP1R3C (protein phosphatase 1 regulatory subunit 3C)
- GOT1 (glutamic-oxaloacetic transaminase 1)
- FUT3 (fucosyltransferase 3 (Lewis blood group))
- NDST1 (N-deacetylase and N-sulfotransferase 1)
- B3GNT2 (UDP-GlcNAc:betaGal beta-1,3-N-acetylglucosaminyltransferase 2)
- EXT1 (exostosin glycosyltransferase 1)
- UBA52 (ubiquitin A-52 residue ribosomal protein fusion product 1)
- B3GALNT1 (beta-1,3-N-acetylgalactosaminyltransferase 1 (Globoside blood group))
- CHST10 (carbohydrate sulfotransferase 10)
- PCK2 (phosphoenolpyruvate carboxykinase 2, mitochondrial)
- ALDOC (aldolase, fructose-bisphosphate C)
- EXT2 (exostosin glycosyltransferase 2)
- HAS2 (hyaluronan synthase 2)
- DPAGT1 (dolichyl-phosphate N-acetylglucosaminephosphotransferase 1)
- B4GALT1 (beta-1,4-galactosyltransferase 1)
- ST8SIA6 (ST8 alpha-N-acetyl-neuraminide alpha-2,8-sialyltransferase 6)
- PGM2L1 (phosphoglucomutase 2 like 1)
- B3GNT1
- B3GALT2 (beta-1,3-galactosyltransferase 2)
- FUT8 (fucosyltransferase 8)
- PER2 (period circadian regulator 2)
- MPDU1 (mannose-P-dolichol utilization defect 1)
- NHLRC1 (NHL repeat containing E3 ubiquitin protein ligase 1)
- PPARGC1A (PPARG coactivator 1 alpha)
- GCK (glucokinase)
- PHKG2 (phosphorylase kinase catalytic subunit gamma 2)
- CHST9 (carbohydrate sulfotransferase 9)
- PGAM1 (phosphoglycerate mutase 1)
- BPNT2 (3'(2'), 5'-bisphosphate nucleotidase 2)
- RPS27A (ribosomal protein S27a)
- MGAT2 (alpha-1,6-mannosyl-glycoprotein 2-beta-N-acetylglucosaminyltransferase)
- PFKFB1 (6-phosphofructo-2-kinase/fructose-2,6-biphosphatase 1)
- ALDOB (aldolase, fructose-bisphosphate B)
- FBP2 (fructose-bisphosphatase 2)
- FBP1 (fructose-bisphosphatase 1)
- PGK1 (phosphoglycerate kinase 1)
- GBE1 (1,4-alpha-glucan branching enzyme 1)
- UGP2 (UDP-glucose pyrophosphorylase 2)
- PC (pyruvate carboxylase)
- GPD2 (glycerol-3-phosphate dehydrogenase 2)
- ST6GALNAC6 (ST6 N-acetylgalactosaminide alpha-2,6-sialyltransferase 6)
- CRY1 (cryptochrome circadian regulator 1)
- SLC25A13 (solute carrier family 25 member 13)
- LEP (leptin)
- CHST12 (carbohydrate sulfotransferase 12)
- PHKG1 (phosphorylase kinase catalytic subunit gamma 1)
- GYG2 (glycogenin 2)
- SORD (sorbitol dehydrogenase)
- UBC (ubiquitin C)
- HAS1 (hyaluronan synthase 1)
- NR1D1 (nuclear receptor subfamily 1 group D member 1)
- GFPT2 (glutamine--fructose-6-phosphate transaminase 2)
- PRKACB (protein kinase cAMP-activated catalytic subunit beta)
- GOT2 (glutamic-oxaloacetic transaminase 2)
- PMM2 (phosphomannomutase 2)
- CSGALNACT2 (chondroitin sulfate N-acetylgalactosaminyltransferase 2)
- PGM1 (phosphoglucomutase 1)
- PGM5 (phosphoglucomutase 5)
- GPI (glucose-6-phosphate isomerase)
- TKT (transketolase)
- PRKACA (protein kinase cAMP-activated catalytic subunit alpha)
- ALG1 (ALG1 chitobiosyldiphosphodolichol beta-mannosyltransferase)
- SLC25A11 (solute carrier family 25 member 11)
- UBB (ubiquitin B)
- ATF3 (activating transcription factor 3)
- AKR1A1 (aldo-keto reductase family 1 member A1)
- PMM1 (phosphomannomutase 1)
- G6PC3 (glucose-6-phosphatase catalytic subunit 3)
- CRTC2 (CREB regulated transcription coactivator 2)
- ST6GALNAC5 (ST6 N-acetylgalactosaminide alpha-2,6-sialyltransferase 5)
- CHST15 (carbohydrate sulfotransferase 15)
- PGAM2 (phosphoglycerate mutase 2)
- NANS (N-acetylneuraminate synthase)
- IMPA1 (inositol monophosphatase 1)
- SLC25A10 (solute carrier family 25 member 10)
- GAPDHS (glyceraldehyde-3-phosphate dehydrogenase, spermatogenic)
- ST6GALNAC1 (ST6 N-acetylgalactosaminide alpha-2,6-sialyltransferase 1)
- AKT2 (AKT serine/threonine kinase 2)
- HAS3 (hyaluronan synthase 3)
- G6PC2 (glucose-6-phosphatase catalytic subunit 2)
- SLC25A12 (solute carrier family 25 member 12)
- B3GNT3 (UDP-GlcNAc:betaGal beta-1,3-N-acetylglucosaminyltransferase 3)
- AGL (amylo-alpha-1,6-glucosidase and 4-alpha-glucanotransferase)
- CSGALNACT1 (chondroitin sulfate N-acetylgalactosaminyltransferase 1)
- GAPDH (glyceraldehyde-3-phosphate dehydrogenase)
- LALBA (lactalbumin alpha)
- MDH2 (malate dehydrogenase 2)
- B3GALT1 (beta-1,3-galactosyltransferase 1)
- AKT1 (AKT serine/threonine kinase 1)
- ISYNA1 (inositol-3-phosphate synthase 1)
- COG2 (component of oligomeric golgi complex 2)
- ENO3 (enolase 3)
- GYG1 (glycogenin 1)
- PGM2 (phosphoglucomutase 2)
- CHST13 (carbohydrate sulfotransferase 13)
- PRKAG3 (protein kinase AMP-activated non-catalytic subunit gamma 3)
- B3GNT4 (UDP-GlcNAc:betaGal beta-1,3-N-acetylglucosaminyltransferase 4)

Gene set: carbohydrate biosynthetic process
The chemical reactions and pathways resulting in the formation of carbohydrates, any of a group of organic compounds based of the general formula Cx(H2O)y. (Gene Ontology, GO_0016051)
Link: http://amigo.geneontology.org/amigo/term/GO:0016051
